# regulation of motor neuron axon guidance

Organism: Caenorhabditis elegans
Source: Gene Ontology annotations
Aspect: biological process
Evidence codes: IGI genetic interaction

Any process that modulates the frequency, rate or extent of motor neuron axon guidance.

Genes annotated directly (4):
- unc-6 (Netrin unc-6): involved in, IGI with unc-40, clec-38 PMID:18434533; IGI with clec-38 PMID:18434533; IGI with clec-38, rpm-1 PMID:18434533; IGI with rpm-1 PMID:18434533
- unc-40 (Netrin receptor unc-40): involved in, IGI with clec-38, unc-6 PMID:18434533
- rpm-1 (E3 ubiquitin-protein ligase rpm-1): involved in, IGI with clec-38, unc-6 PMID:18434533; IGI with unc-6 PMID:18434533
- clec-38 (C-type lectin domain-containing protein 38): involved in, IGI with unc-40, unc-6 PMID:18434533; IGI with unc-6 PMID:18434533; IGI with unc-6, rpm-1 PMID:18434533

Identifier: GO:1905812
Synonyms: regulation of motoneuron axon guidance; regulation of motor axon guidance; regulation of motor axon pathfinding
Parent terms: is a regulation of axon guidance
Regulates: regulates motor neuron axon guidance
